Set: SUZ12 20075857 ChIP-Seq MESCs Mouse (part 1 of 2)
Species: Mus musculus
Database: Enrichr library ChEA 2022
Study: PMID:20075857
Set type: target genes near binding peaks of a transcription factor in ChIP experiments
Resource: https://maayanlab.cloud/chea3/

Genes (3611):
Col14a1, Atg4c, C1ql2, Fosl2, Scarf1, Prkcb, Atp8b1, Keap1, Smo, Smox, Kcnh2, Lims2, Slc26a2, Des, Necab2, Smc1b, Dmbx1, Dram1, Plk3, Nanos1, Cbx2, Ralyl, Il13ra1, Bahcc1, Samd5, Snx22,
Crtc3, Prkce, Map2k6, Aaas, Rtn4rl2, Pax9, Adcy9, Syt10, Rhbg, Ubox5, Tfpi2, Eif5a2, Glt8d2, Atp2b3, Bcorl1, Atf3, Syne2, Pgf, Ptn, Myo1c, Myo1e, Kcnk6, Il18, Wnt7a, Foxd2, Sarm1,
Uncx, Pcdha11, Kcna1, Oprd1, Six6, Slc30a3, Rbpjl, Cldn1, Lrrc3b, Cd151, Popdc3, Hhip, Sox17, Tdrd6, Shank3, Slc25a29, Fhl2, Fezf1, Slc27a2, Cul9, Il10ra, Sp9, Chadl, Blvrb, Myod1,
Tspan18, Igfbp5, Irak3, Dmrtb1, Camk2d, Dctn3, Bag2, Col2a1, Nkd1, Olig3, Klhl29, Shisa3, Astl, Vwa2, Ttc34, Hoxb5, Wdr93, Snx33, Doc2a, Adam15, Inhbb, Kctd1, Mrs2, Tap2, Epha6,
Jag2, Adap2, Aqp2, Cnih2, Lrg1, Pcdh17, Ppm1j, Arid3c, Bag5, Flnc, Ccdc3, Slc7a8, Rab11fip4, Abtb2, Parm1, Csmd1, Stk39, Brd1, Thap1, Zswim5, Grp, Cebpb, Gprin3, Plvap, Sh2b2,
Dennd2d, Atoh7, Prtn3, Hoxa4, Galnt9, Dok5, Ngef, Ncam2, Zbtb46, Inpp1, Slc13a3, Rnd1, Barhl2, Pcdhgb7, Nkx6-2, Antxr1, Kcna5, Tmem150c, Rasgef1b, Rcsd1, Myo5b, Ccdc122, Emilin2, Hcrtr2, Plk2,
Evl, Lhx2, Ppm1l, Mlxipl, Calb1, Tppp3, Alox12b, Zbtb10, Ccdc85a, Atg9b, Cyth1, Scara3, Lyzl4, Nsg1, Ovol2, Meox2, Gal, Foxc1, Epha8, Prlhr, Manba, Il12rb2, Trim65, Klf14, Slc25a21,
St3gal6, Sim1, Slc22a3, Satb1, Phlda3, Prr5l, Cdh4, Dner, Klhl23, Me3, Epha7, Tmem132c, Laptm4b, Cd302, Nkx6-1, Ninl, Neurl3, Kcnab1, Tnfrsf25, Pde8a, Qrfpr, Matn4, Gch1, Ndrg3, Nab1,
Pls1, Hoxb6, Rasl10a, She, Arap1, Fkbp10, Zhx2, Nrp1, Htr7, Lemd2, Hsd17b1, Qpct, Cebpa, Inhba, Zc3hav1, Stmn3, Dusp6, Klhl21, Kcna2, Ptpn5, Slc2a12, Krt1, Ncald, Ctnnd2, Gabbr2,
Galnt2, Dmgdh, Col27a1, Strn4, Rtn4r, Tal1, Vcan, Boc, Scnn1a, Parp8, Bspry, Bhlha9, Ppp1r11, Vwce, Hoxc6, Npr3, Amph, Spats2l, Kif12, Mnx1, Sphkap, Scrt2, Kcnf1, Arhgap26, Tmem114,
Ddx25, Tmem98, Gas1, Six2, Mto1, Fam174b, Lrrk1, Slc16a9, Foxc2, Nfix, Creg2, Amn, Mc4r, Rps6ka4, Pi4k2b, Ppp1r1b, Pou3f4, Lhfpl3, Sdk1, Twist1, Crhbp, Bdnf, Hoxb1, Plagl1, Tnfrsf11a,
Grem2, Gng12, Zswim6, Esrrb, Tmed8, Ddhd1, Epb41l1, Nbl1, Nherf1, Mblac1, Wnt6, Otx1, Chd5, Gfra3, Xkr7, Drc4, Slco2a1, Stap2, Nxph1, Snx7, Pcdh18, Fgf11, Abhd15, Fermt1, Notum, Onecut1,
Zbtb16, Helt, Fsd1l, Prdm8, Bub3, Prkag3, Crygn, Il13, Hsf5, Bend5, Nuak1, Zhx1, Prkg1, Tacr3, Lrp2, Sri, Adamts16, Gabrb3, Sphk1, Nkx2-3, Il1rap, Pcdha10, Cpxm2, Vav2, Acvr1c,
Pkib, Exoc8, Oxtr, Ncam1, Gpr157, Map3k9, Chsy1, Epas1, Hlf, Ank1, Pam, Pcdhga8, Trim17, Ltb4r2, Vwa5b2, Ppara, Aig1, Sez6l, Tulp1, Hoxa11, Rln3, Nr5a1, Zdhhc17, Col12a1, Wiz, Cacna1g, Fzd8,
Map3k8, Nab2, Plekhg6, Rbm38, Fahd1, Dok1, Fut4, Adra1b, Crmp1, Rims1, Nin, Irs1, Srms, Pstpip2, Hs3st3b1, Bend7, Nrsn1, Hcn4, Asap1, Slc9a3, Cdkn1a, Trafd1, Synj2, Rab3b, Dph1,
Add3, Peg10, Prkar1b, Htr1b, Tsc22d3, Frs3, Rhbdf1, Nppc, Osbp2, Glp1r, Zdhhc14, Rgs9bp, Nkx3-2, Nlgn2, Kcnh4, Phactr2, Calb2, Klhdc7b, Gstk1, Nr2f6, Tead3, Olfm1, Slitrk3, Xpa, Ltbr,
Rap2b, Oxt, Hoxd10, Aldh1a3, Dnm1, Hrh1, Fam149a, Ccrl2, Gabra4, Nipal4, Cxcl1, Hoxa1, Plekhh2, Fndc4, Ica1, Cav1, Cideb, Hyi, Rab15, Clec2l, Clip1, Gulp1, Tap1, Gpr6, Sema3e,
Rnf150, Pax2, Ina, Nt5dc2, Ephb3, Lrrk2, Kcns2, Acer2, Cds1, Gabra2, Lrrc4, Mn1, Slc12a5, Heyl, Bcl2l11, Mpnd, Bcl2, Cntn2, Wnt4, Nrcam, Unc5a, Epb41l4b, Ano10, Epha5, Myo5a,
Itga3, Adcy6, Gdf5, Shisa2, Thbs4, Msi1, Gpr158, Lrrc7, Rarb, Hoxc8, Ltc4s, Lgals3, Ppp1r16b, Egln3, Elfn2, Evx2, Spef1, Pbx3, Rsrc1, Col16a1, Alg11, Plekhh3, Sh3bp2, Kcnj2, Dlk2,
Lca5l, Hrh2, Ulk2, Mbnl1, Pcdhgb1, Pcdhb16, P2ry1, Fat2, Wnt3, Cacna1i, Lbx1, Grm3, Eya1, Tnxb, Elfn1, Emx2, Dcxr, Cnksr1, Chst7, Npy, Gas2l2, Tbr1, Slc47a1, Ptpn13, Ehd2,
Tpbg, Tmem191, Ttc39c, Lrrc4b, Icmt, Mmd2, Kcnc4, Thsd7b, Fras1, Nos2, Kl, Ppp3ca, Hrh3, Trpc6, Gabrb1, Lhx1, Hoxa10, Psd2, Cntn4, Mapk4, Aebp1, Slc16a2, Rbm46, Nfia, Thy1,
Mapk6, Duox1, Nsmaf, Avpr1a, Tbx18, Sesn1, Ephb1, Eif4e3, Golim4, Pigz, Cbr3, Cldn5, Gpc5, Eln, Fgf8, Slc2a13, Khdrbs2, Dgkg, Fgf9, Hhipl1, Lrfn3, Cldn7, Gp1bb, Asb13, Rims4,
Neurod6, Smoc2, Fbxl7, Sorcs1, Kcnh6, Pus3, Grik4, Khdrbs1, Zkscan2, Sstr4, Unc5c, Fut1, Pitpnm1, Gpr135, Gpr139, Nipal2, Madd, Kif21a, Kif26a, Mast4, Sco2, Fstl4, Hipk3, Acot6, Rusc1,
Loxl1, Lrrc20, Vstm2b, Bmp2k, Dlx1, Slc44a5, Nfil3, Emid1, Ndn, Bmi1, Itga4, Prickle1, Slc6a4, Col24a1, C1qtnf4, Col19a1, Eif4g3, Caln1, Lad1, Ppargc1b, Ubash3b, Slc34a2, Nptxr, Prok2, Kif26b,
Smad1, Spock3, Sox18, Dlg5, Tmem171, Phf13, Nfatc2, Sfrp1, Nr4a3, Tec, Neurog2, Bmp4, Lef1, Pkdrej, Slc35f1, Sgpp1, Dpysl2, Pcdhga4, Tppp, Tbxa2r, Slc25a23, Plekha2, Wnk4, Syt13, Adrb2, Syt2,
Ntng2, Cntn5, Ahcyl2, Serp2, Plau, Mmp28, Serinc5, Fgf16, Tpm1, Dpysl4, Kcnj3, Cnn2, Vav1, Cntrob, Igdcc4, Hoxd12, Avp, Ccdc93, Gdf1, Hand2, Pcdhb7, Fzd2, St6galnac5, Pcdhga7, Akap11,
Stx11, Sema4f, Plxna1, Vgf, Phf21b, Gfra1, Igfbp6, B3galt5, Rab11fip5, Gabra1, Ptprn2, Adamtsl5, Rnf130, Kbtbd11, Hcrtr1, Trim15, Myocd, Rprml, Ntn1, Habp4, Sh3rf3, Myzap, Wnt2b, Lpin2, Lama4,
Ttc39a, Aqp5, Elk3, Kcnh8, Commd3, Gpr83, Alx1, Hoxa9, Nr2f2, Efna2, Rnf157, Rnf144a, Rapgefl1, Msx2, Ptch1, Celsr3, Trh, Tmem151a, Has3, Cxcr4, Lrrc10b, Fgf18, Axin2, Slc25a24, Tcf21, Nog,
Tbc1d8, Nrn1, Ddah1, Mest, Mal2, Fgfr4, Eef2k, Olfml2a, Naaa, Mesp2, Spry1, Rpl18a, Crispld2, Otx2, Syt12, Mmp9, Sema4c, Fzd6, Ap1m2, Tacstd2, Bhlhe40, Ptf1a, Onecut3, Ccdc106, Hoxb8,
Podxl, Tcf15, Abhd5, Atg16l2, Mc1r, Pde10a, Hsd11b2, Wscd1, Diras2, Fgfr3, Hipk2, Fzd3, Foxp4, Cacnb4, Hs6st3, Hoxd9, Pogk, Arl9, Lyst, Chrm1, Smarcd3, Ssbp2, Fhod1, Npy2r, Foxa2,
Rpl10l, Nptx2, Gimap1, Chrna4, Nlgn1, Nalcn, Chrna3, Prickle2, Fmnl2, Zyx, Kif27, Akap5, Ttbk1, Hspa1b, Cdc42ep3, Slc6a17, Enpp1, Arl8a, Slc5a8, Rxfp3, Fxyd5, Gipc3, Grin3a, Metrn, Pcdh1,
Ildr2, Man1c1, Tgfb1, Pcdh10, Pde4dip, Baz1a, Tnfrsf8, Fbln5, Sorbs3, Cacna1h, Gcat, Grwd1, Krt28, Scube2, Atp12a, Kcnt1, Ppp2r2b, Rprm, E2f8, Unc5b, Etv2, Pcdhga3, Lhx8, Glis2, Fev,
Ddx4, Col23a1, Slc5a5, Tmem80, Dlx4, Cnr1, Eef1d, Lox, Mapk8ip2, Igf1, Nat8l, Dclk1, Slc16a10, Kcna3, Duox2, Cdk3, Snap25, Irx5, Rab3ip, Prrx1, Tbx1, Abhd6, Crh, Ucp1, Tmprss2,
Emx1, Pik3c3, Tmem52, Coasy, Syt17, Calcr, Grk4, Slc24a2, Rundc1, Hoxa6, Pcdhac2, Wrnip1, Notch3, Mkx, Sox14, Bmp6, Slc36a4, Acadl, Ust, Abca5, Chga, Ttc22, Kcnk1, Ccnjl, Shmt2,
Paqr6, Pcsk6, Gpr162, Slc30a10, Hpcal4, Iqsec2, Snai3, Igsf21, Stxbp5, Ush1g, Wipf1, Cntnap2, Top2b, Pik3c2a, St8sia6, Dnttip1, Hr, Abcg4, Shc2, Nudt17, Mrap2, Zfhx3, Socs1, Htr1d, Klhdc1,
Sync, Prdm6, Ptprr, Kirrel3, Cdx1, Cables1, Stx3, Tapt1, Bhmt2, Lmx1b, Aldh5a1, Ier5l, Ccdc40, Nell1, Unc80, Tmem102, Fam43b, Podxl2, Efr3b, Irf6, Pcdhga6, Greb1l, Mal, Ppfia2, Nxph4,
Nkpd1, Gjb2, Dpp6, Duoxa1, Esx1, Iqsec3, Suds3, Mpdz, Pank4, Pcdha4, Rgs11, Foxd1, Zcchc14, Nedd9, Nefl, Grm4, Hecw1, Mchr1, Plcxd3, Slit1, Gata5, Scmh1, Vsnl1, Rgma, Itga7,
Rasgrp1, Sh2b3, Pld5, Fli1, Entpd2, Shank2, Atp10a, Prune2, Ankrd27, Ptgs1, Ier5, Mcoln2, Extl1, Snx18, Tomm20, Slc47a2, Eml1, Mrc2, Cul7, Chdh, Nell2, Pou4f2, Isl1, Pitpnm3, Ppfia3,
Gja3, Rimklb, Clasp2, Krt19, Prph, Tektl1, Dis3l, Htr5a, Slc25a31, Tcfl5, Kifc3, Tnfaip8, Shd, Mgat4a, Epcam, Duoxa2, Arrb1, Spink2, Galr3, Vopp1, Hoxa5, Syde1, Arl4c, Pdlim4, Mast1,
Adra2c, Dusp28, Myrip, Cobll1, Rapgef4, Etv4, Npas4, Bach2, Ube2e1, Sox13, Dmrta2, Clstn1, Ptpn18, Gpr62, Tiam2, Rasgrf2, Bmp3, Ctsh, Fbn1, Prr23a1, Adamts19, Cd83, Ptpre, Fads3, Tmem74,
Slitrk5, Sez6l2, Kcnb1, Kif3c, Prkch, Bcr, Rhpn1, Farp1, Fcrlb, Scrn1, Wnt2, Col5a1, Slit3, Gpr153, Slc16a8, Zdhhc22, Aif1l, Hoxc9, Ace, Pcdhac1, Fbp1, Kdm2b, Plxnd1, Vipr1, Scn5a,
Pon2, Pcdhb15, Rhobtb1, Ccna1, Prmt8, Amigo2, Hes5, Itprip, Slc24a4, Mrpl34, Grin2d, Thbs1, Ppp4r4, Cimap1b, Pgbd5, Ptger2, Ccdc85c, Per2, Hoxb9, Adra2b, Id4, Irf2, Dab1, Slc7a14, Slfn5,
Mrpl52, Inha, Tssk3, Isg15, Prima1, Wnt3a, Spock1, Lmo4, Ascl4, Tnfaip2, Lhx4, Foxl2, Tgfbi, Tbx21, Ap3b2, Nav2, Mafb, Ppp1r3b, Trpc1, Grm8, Krt4, Zfpm1, Tifa, Bahd1, Gria4,
B3gnt4, Psmb6, Unc5d, Bdkrb2, Prkar2a, Far2, Dapk2, Clcf1, Tnfsf11, Aatk, Trib2, Chd7, Pdzrn4, Kndc1, Rimbp2, Dnmt3b, Tnfrsf12a, Gypc, Tshr, Fndc3a, Tgfbr3, Degs2, Hoxc10, Chst2, Ccdc92,
Aff2, Cfap184, Phactr1, Hrk, Adrb3, Kcnc1, Pcdhb11, Cdx4, Epor, Rem1, Pax3, Fbxo44, Fkbp6, Mfsd6, Impdh1, Mc3r, Nt5e, Dtx1, Hivep1, Mocos, Mos, Kcnd3, Nenf, Thsd7a, Pag1, Pappa, P4ha3,
Gpm6b, Tlr9, Adamts18, Dusp14, Foxa1, Cpe, Spaca1, Lrrc32, Alox5, Cdk2ap2, Polr2b, Hs3st2, Syt15, Nags, Fgf10, Lrrtm3, Ptk2b, Wfdc3, Cyba, Pcdhb12, Slc1a2, Pik3ap1, Pcdha7, Htr1a, Slc6a7,
Cnfn, Nap1l5, Tacr1, Aatf, Gstm5, Uts2r, Olig2, Ikzf3, Ereg, Sema3b, Arfgef1, Hpse, Kirrel2, Kcnc3, Cdx2, Arhgef16, Etnk2, Gramd1b, Slc16a14, Irgq, Bsn, Khdrbs3, Bfsp1, Nkx2-4, Ptgdr,
Itga1, Resp18, Tada1, Frem2, Atp2b2, Sack1h, Nlrp6, Pgap1, Dscam, Lrrc8d, Rnpepl1, Sidt1, Stx17, Asb16, Fzd7, Pfn2, Pcdha1, Hbegf, Adcy5, Scin, Prr15, Mxd4, Tmem163, Ccno, Kcnj11,
Amdhd1, Doc2b, Mmp17, Tsc22d2, Jph1, Nacc2, Apoo, Fgf3, Ltb, Abca2, Loxl3, Tmem200a, Mpp2, Prkcq, Scrt1, Tubg2, Trpm2, Dnajc22, Tmem121, Cacna1b, Cpz, Tspan12, Ky, Hhex, Chst3,
Cmpk2, Adora1, Rasgef1c, Nadk, Prrt1, Ift172, P2rx5, Pop5, Tdrd1, Lrrc24, Fxyd1, Ccdc102a, Tradd, Rgs6, Hspa4l, Klhl35, Prom2, Ube2q2, Tpmt, Adora2a, Wdr81, Ppt2, Pcdhgb6, Dock8, Man2a1,
Arsb, Gpr45, Stxbp1, Izumo1, Trib1, B3gat1, Ache, Abcc3, Vstm2l, Myo1b, Rtn2, Prdm13, Lrig1, Cbln1, Mansc1, Klhdc2, Adamts3, Foxl1, Flt3, Vsx2, Gsg1l, Metrnl, Fgfbp3, Cadm3, Slc18a3,
Ubd, Cdk8, Gfpt1, Pparg, Irs2, Rasd2, Htr6, Txndc16, Sgk1, Mlf1, Ptgis, Cd34, Itgam, Tram1l1, Il1rl2, Cdh22, Foxj1, Spen, Gdf10, Cpne7, Grip2, Ccdc85b, Golga7b, Ppp1r13b, Rnf180,
Spred3, Hoxc11, Trio, Lrp1b, Rp9, Spdya, Cd63, Rai2, App, Ccnj, Dtx4, Pgr, Fzd4, Stk17b, Wnt16, Nrg3, Rab8b, Tnfsf9, Pmaip1, Adcy2, Adhfe1, Dab2, Pcdh7, Cdc14b, Vgll2,
Hyls1, Lsm2, Megf9, Htra3, Dstyk, Pcdhb9, Kcnma1, Slc4a7, Slc4a4, Cspg5, Pklr, Cx3cl1, Ric3, Tshz3, Rabl2, Ndst2, Sobp, Rgs2, Sorcs2, Ggn, Grid1, Rbp3, Rab12, Hes6, Peli2,
Slc12a2, Mmp16, Bcar3, Dpf3, Cbx4, Inpp4a, Scn9a, Nceh1, Npnt, Sema6a, Bcl6, Neurog1, Slc22a4, Upb1, Otop1, Sema3a, Pde11a, Dmrt1, Rgs7, Iffo2, Apom, Mdga2, Stac2, Cys1, Hoxc4,
Nrarp, Trhde, Tcp11l1, Vtn, Hpse2, Hand1, Tac1, Zdhhc21, Mef2a, Lrrc8b, Coro6, Ptpro, Il7, Adcy1, Rgs7bp, Hspa1a, Yif1b, Chrnd, Sesn3, Adcyap1, Adamts7, Sav1, Slc6a5, Tnrc18, Gbx2,
Fezf2, Slc7a4, Rhoj, Mcc, Kiss1, Ece2, Pcdhga5, Tmem132d, Slc39a3, Nptx1, Egr1, Slc22a23, Tnfrsf1b, Klhl1, Plbd1, Grin2b, Grin2a, Rufy4, Astn2, Isyna1, Slc25a33, Tbx5, Pde1b, Pax7, Pard3b,
Pcdhga9, Cadps, Fbxo2, Phospho1, Dcaf12l2, C1ql1, Neurod1, Trappc1, Fgf5, Dbx1, Dzip1, Atp4a, Rimbp3, Itga9, Elavl2, Foxq1, Col4a3, Skap1, Wdr86, Nphs1, Rpl28, Fam43a, Rerg, Cthrc1, Efna3,
Mafa, Dpm1, Mxra8, Dusp10, Rreb1, Parp12, Rxra, Arhgef5, Plin5, En1, Rnf152, Fosl1, Maf, Lhx9, Lrrc8c, Agpat3, Hapln4, Mylk2, Sox11, Tmem179, Bok, Stxbp6, Rnf208, Adora2b, Ddhd2,
Plek2, Prkag2, Egr4, Nmu, Gda, Tnfsf13b, Arsi, Gfi1, Igsf8, Myl7, Slc6a3, Dock4, Mynn, Trim62, Stac, Pax8, Sgpp2, Hgsnat, Ski, Fam131b, Phlpp1, Rnf217, Pou3f3, Sh2d4a, Mei1,
Rnf128, Krt18, Slc6a1, B4galnt2, Crtac1, Vax1, Zic5, Fkbp1a, Ptprt, Gabrd, Fos, Lhb, Marveld3, Fbxo9, Kcna6, Ripply2, Nr3c2, Mdfic, Bmper, Tmem9, Rab40b, Ttc9b, Pank1, Gckr, Mmp14,
Dpp4, Cntln, Wnt5a, Rcor3, Slitrk4, Trim14, Fst, Gria2, Htr2c, Pdx1, Nkx1-2, Mab21l1, Cyp46a1, Pcdhgb4, Lyn, Alox15, Phlpp2, Vsig8, Ryr2, Npffr2, Il17rc, Hey2, Trim7, Trim9, Ptpn21,
Esrra, Mapkapk2, Mdfi, Egfr, Lpl, Plxdc2, Fgf20, C1ql3, Rgmb, Stard10, Zdhhc1, Nagpa, Rab11fip1, Limch1, Obsl1, Rrs1, St3gal1, Phldb2, Cadps2, En2, Osbpl5, Itpr2, Dmrt3, Svep1, Lrrc10,
Msx1, Sack1g, Siah2, Pdgfa, Cadm1, Gabrb2, Rasal2, Rgl1, Hoxb2, Cc2d1a, Bbs7, Ptprz1, Wnt10b, Pde6b, Il17rb, Slc1a1, Scamp1, Pom121, Trim42, Cyp26a1, Ism1, Camkk1, Ptprb, Taf9b, Mst1,
Epo, Galr2, Popdc1, Ahrr, Cyp1a1, Tmem170b, Ascl1, Chst8, Ifngr2, Gkap1, Trim58, Cd109, Galnt3, Slc46a2, Cdh20, Hhat, Cwh43, Erich1, Lrp3, Evpl, Cxcl5, Dll1, Cacna1s, Smpdl3a, Otub2, Aqp11,
Trim10, Zdbf2, Gpr150, Cntn1, Sox8, Nos1ap, Nxph2, Polr3gl, Cdk10, Sema3c, Cpne5, Nrip3, Hey1, Ribc2, Ntrk3, Bmp1, Fstl1, Camk4, Endog, Ehd3, Qsox2, Hcrt, Krt72, Prss16, Scube3,
Icam4, Plcb1, Gata4, Slc1a6, Pear1, Nmbr, Npbwr1, Dhrs3, Ttc14, Dbn1, Batf3, Plcg2, Gnal, Lrrc1, Tmem229a, Kcnk9, Anks1b, Fibin, Slitrk1, Cib2, Hoxd8, Tgfbr2, Grk5, Grik2, Ltbp3,
Ctdsp1, Itgb4, Igf2r, Galnt11, Stk33, Ube2j1, Kcnq1, Hectd2, St3gal4, Dclk3, Ctdspl, Prdm12, Rin3, Trpv4, Bend4, Jakmip3, Setd7, St3gal5, Tspan5, Antxr2, Artn, Fut7, Clec11a, Grin2c, Afap1l1,
Syn2, Wnt9a, Aldh1l2, Gna14, Uhrf2, Ppp1r9b, Hecw2, Lhx6, Kif5c, Dgat1, Atp1a3, Itga11, Snx8, Pde4a, Pde8b, Fam107b, Hoxd4, Grem1, Gsc2, Lpar1, Gabra5, Dact2, Tmem91, Npas3, Sec14l2,
Tmem196, Snai1, Grm1, Slc43a3, Htr1f, Stk32b, Fbln7, Nrp2, Grhl2, Fzd1, Zfpm2, Hsd17b4, Krtap17-1, Vash2, Gbf1, Chst5, Ntsr1, Sccpdh, Chd3, Nmnat2, Dync1i1, Rasd1, Cpne8, Fat4, Spock2,
P4ha1, Atp11a, Kcne3, Rtn4rl1, Zbtb7c, Megf10, Myoz3, Fam89a, Neto1, Tchh, Frmpd1, Islr2, Igfbp4, Nkain1, Ntf3, Hoxc5, St8sia5, Thbd, Parva, Noto, Stxbp5l, Tmem120b, Chst1, Npm3, Rassf2,
Igdcc3, Hs3st5, Mfap3l, Ntrk1, Six1, Twist2, L3mbtl3, Prss23, Mylip, Dact1, Leng9, Alcam, Arhgap9, Npy5r, Cdh8, Tgfbr1, Lepr, Cxcl16, Tnik, Shroom1, Dpysl5, Rnf220, Nrgn, Serinc2, Zmynd15
